Fetal Growth Retardation
Homo sapiens, Enrichr library DisGeNET

Set type: genes associated with a disease
Resource: https://www.disgenet.org

Genes (303):
AARS1 ABCC8 ACD ACTA2 ADGRG6 AGT ALDH18A1 ALG1 ALX4 APOE ARCN1 ARID1A ARID1B ARID2 ASXL1 ATP1A1 ATP5F1A ATP6V0A2 ATP6V1A ATP6V1E1 ATP7A ATR ATRIP B3GLCT BCR
BCS1L BLM BMPER BRAF BUB1B CCDC8 CCL2 CCNQ CD40 CDC45 CDC6 CDCA7 CDKN1C CDT1 CENPE CEP152 CEP290 CEP57 CHRNA1 CHRND CHRNG CITED2 CKAP2L COMT COQ7
COQ9 CPAP CPLX1 CRKL CTBP1 CTC1 CTDP1 CTH CTNND2 CUL7 DDX11 DES DHCR24 DHCR7 DKC1 DLK1 DLL3 DNAJC19 DNAJC21 DOK7 DONSON DYNC2LI1 DYRK1A EDN1 ELN
ERCC1 ERCC2 ERCC5 ERCC6 ERCC8 ESCO2 EVC EVC2 FAM111A FAM20C FANCB FBN1 FGFR1 FGFR3 FGFRL1 FIG4 FLNB FLT1 FLVCR2 FMR1 FTO GATA4 GATA5 GATA6 GBA1
GCK GDF1 GFM1 GJA5 GLI1 GLI3 GLIS3 GLUD1 GMNN GTPBP3 H19 HADH HDAC6 HDAC8 HES7 HHAT HMGA2 HMOX1 HOXD13 HYLS1 HYMAI IARS1 IBA57 IFIH1 IGF1
IGF1R IGF2 IGHMBP2 INS INSR ITPA JAG1 KANSL1 KCNJ11 KIF14 KIF5C KLHL7 KMT2A LAGE3 LARS2 LEMD3 LEP LETM1 LFNG LIFR LIG4 LINC00908 LMNA MAPK1 MBL2
MBTPS2 MCM4 MCTP2 MESP2 MKS1 MLXIPL MMP2 MMP9 MTOR MUSK MYOD1 NBN NEK9 NELFA NHP2 NIN NIPBL NKX2-5 NKX2-6 NODAL NOP10 NOS3 NSD2 NSUN2 NUP107
NUS1 OBSL1 ORC1 ORC4 ORC6 OSGEP OTUD6B P4HB PARN PCNT PDE4D PDE6D PDGFB PDGFRB PDX1 PEX2 PEX5 PHGDH PIEZO2 PIGG PIK3R1 PLAGL1 PLK4 PLOD3 PPP1R15B
PRKAR1A PSAT1 PSPH PTDSS1 PTGS2 PTPN11 PYCR1 RAB18 RAB3GAP1 RAB3GAP2 RAD21 RAF1 RAPSN RB1 RBBP8 RBM10 RBP1 RECQL4 REN RERE RFX6 RIPK4 RIPPLY2 RNASEH2A RNF113A
RNU4ATAC RPL11 RPS19 RTEL1 S100B SAMD9 SC5D SEC24D SEC61A1 SEMA5A SETD5 SFXN4 SHH SIN3A SKIC2 SKIC3 SLC20A2 SLC25A24 SLC26A2 SMAD4 SMARCA2 SMARCA4 SMARCAL1 SMARCB1 SMARCE1
SMC1A SMC3 SNRPB SOD1 SOX11 SRCAP STAT3 STN1 STRA6 STT3B TALDO1 TAPT1 TBC1D20 TBCE TBX4 TBX6 TCTN3 TERC TERT TFAM TFAP2A TFPI2 TGDS TINF2 TMEM216
TMEM70 TNF TP53RK TPRKB TRAIP TRIM37 TSFM TTC7A TUBGCP4 TUBGCP6 TUFM UBR1 UQCC2 USB1 VCAM1 VPS13B WASHC5 WDR73 WNT4 WNT7A WRAP53 XPR1 XRCC4 ZFP57 ZFPM2
ZMPSTE24 ZNF335 ZNF592
